Guard_cell
Homo sapiens, Enrichr library Jensen TISSUES

Set type: genes or proteins expressed in a tissue or cell type
Resource: http://tissues.jensenlab.org/

Genes (13):
ABI1, FH, RPN1, ZNF830, ABI2, GLI3, SNAR-F, TUBGCP6, PPP1CC, ABCB5, SLC5A11, AHSA1, SEC24B
